# Hepatoblast, Liver

Organism: Homo sapiens
Source: CellMarker 2.0
Tissue: Liver
Condition: normal

Marker genes (6):
- Albumin: experiment (PMID 15226394)
- DLK1 (delta like non-canonical Notch ligand 1): experiment (PMID 24238062)
- PDGFR-alpha: experiment (PMID 24238062)
- PTPRC (protein tyrosine phosphatase receptor type C): reported as CD45; experiment (PMID 24238062)
- TER119: experiment (PMID 24238062)
- TFRC (transferrin receptor): reported as CD71; experiment (PMID 24238062)

Cell Ontology: CL:0005026
Papers: Notch signaling controls hepatoblast differentiation by altering the expression of liver-enriched transcription factors. Journal of cell science 2004 (PMID 15226394) | Mesenchymal progenitor cells in mouse foetal liver regulate differentiation and proliferation of hepatoblasts. Liver international : official journal of the International Association for the 2013 (PMID 24238062)
